Disease: periventricular leukomalacia
Species: Xenopus tropicalis
Database: Alliance of Genome Resources disease annotations
Description: Degeneration of white matter adjacent to the CEREBRAL VENTRICLES following cerebral hypoxia or BRAIN ISCHEMIA in neonates. The condition primarily affects white matter in the perfusion zone between superficial and deep branches of the MIDDLE CEREBRAL ARTERY. Clinical manifestations include VISION DISORDERS; CEREBRAL PALSY; PARAPLEGIA; SEIZURES; and cognitive disorders. (From Adams et al., Principles of Neurology, 6th ed, p1021; Joynt, Clinical Neurology, 1997, Ch4, pp30-1)
Identifier: DOID:13088
Synonyms: Cystic Periventricular Leukomalacia; cystic periventricular leukomalacias; Neonatal Cerebral Leukomalacia; Periventricular Encephalomalacia; Periventricular Encephalomalacias; Periventricular Leucomalacia
Parent terms: is a encephalomalacia; is a cerebrovascular disease; is a Premature Infant Diseases
Evidence codes: IEA electronic annotation

Associated genes (2):
- tnf (tumor necrosis factor): marker via orthology, IEA based on TNF (Hsa) | implicated via orthology, IEA based on Tnf (Rno)
- mbp (myelin basic protein): marker via orthology, IEA based on Mbp (Rno)
